Organism: Homo sapiens
Source: Harmonizome dataset GO Biological Process Annotations 2025
Set type: biological process
Association: gene-biological process associations from curated gene annotations
Measurement: association by literature curation

Genes (10):
- ITGB2 (integrin subunit beta 2)
- IRAK4 (interleukin 1 receptor associated kinase 4)
- UMOD (uromodulin)
- ADGRE2 (adhesion G protein-coupled receptor E2)
- ANXA1 (annexin A1)
- JAM3 (junctional adhesion molecule 3)
- GP2 (glycoprotein 2)
- EMP2 (epithelial membrane protein 2)
- CCL3 (C-C motif chemokine ligand 3)
- CD177 (CD177 molecule)

Gene list: granulocyte migration
The movement of a granulocyte within or between different tissues and organs of the body. (Gene Ontology, GO_0097530)
Link: http://amigo.geneontology.org/amigo/term/GO:0097530
